positive regulation of lysosome organization
Macaca mulatta, Gene Ontology annotations

Any process that activates or increases the frequency, rate or extent of lysosome organization.

Identifier: GO:1905673
Synonyms: positive regulation of lysosome organisation; up regulation of lysosome organisation; up regulation of lysosome organization; up-regulation of lysosome organisation; up-regulation of lysosome organization; upregulation of lysosome organisation
Parent terms: is a positive regulation of vacuole organization; is a regulation of lysosome organization
Regulates: positively regulates lysosome organization
Aspect: biological process
Evidence codes: IEA electronic annotation

Genes annotated directly: involved in, IEA (5):
- GABARAP (GABA type A receptor-associated protein)
- GRN (granulin precursor)
- MCOLN1 (mucolipin TRP cation channel 1)
- PPP3CB (protein phosphatase 3 catalytic subunit beta)
- STING1 (stimulator of interferon response cGAMP interactor 1)
